Therapeutic Target Database, clinical trial target

Drugs by highest clinical status
Phase 3: Belagenpumatucel-L
Phase 2/3: OT-101
Discontinued in Phase 3: Ranagengliotucel-T

Function: Transforming growth factor beta-2 proprotein: Precursor of the Latency-associated peptide (LAP) and Transforming growth factor beta-2 (TGF-beta-2) chains, which constitute the regulatory and active subunit of TGF-beta-2, respectively.
Class: mRNA target
Synonyms: Transforming growth factor beta-2 proprotein (mRNA); TGF-beta 2 (mRNA); Polyergin (mRNA); Glioblastoma-derived T-cell suppressor factor (mRNA); G-TSF (mRNA); Cetermin (mRNA); BSC-1 cell growth inhibitor (mRNA)
Gene: TGFB2
Target: TGF beta-2 messenger RNA (TGFB2 mRNA)
